Set: JHU022
Species: Homo sapiens
Database: Harmonizome dataset DepMap CRISPR Gene Dependency
Description: Larynx Squamous Cell Carcinoma cell line (Cancer Dependency Map)
Link: https://depmap.org/portal/cell_line/ACH-002250
Set type: cell line
Association: gene-cell line associations by sensitivity of cell line to gene knockdown
Measurement: relative cell proliferation

Genes (927):
MMP3, MMP27, ZNF620, DYNC2H1, EPB41L2, CNBD1, TMEM123, IFNAR2, ANGPTL5, PELI1, DCUN1D5, MMP1, ZNF567, DNAJA4, TLCD4, MSRB2, RASSF6, MMP7, RAB11FIP2, MMP8, BIRC3, GINM1, ZNF474, RBM20, CYP2C9,
TYW3, STATH, KIAA0753, DEFB121, MEIOB, FAXC, NIT2, ZNF300, MUC22, PDE9A, MTNAP1, NXF3, CIBAR1, ZNF214, MTMR8, ERP44, FERRY3, FAM114A2, ZNF441, DSEL, APOL1, R3HCC1, TRMT11, ZNF841, CEP95,
MGST2, RAVER2, MMP20, GRAMD2B, MS4A6A, ZNF426, CHRM5, ADAMTS3, CERS3, BBS12, MROH9, MMP13, ZPBP, NKAIN2, RAB8B, ARHGEF2, WFDC10A, PRR14L, TPRA1, PDZD9, PLEKHB1, UBE2B, POLN, CDC14A, GDPD4,
ZNF816, ZNF711, PEX3, C10orf120, RAD9B, NECAB2, MMP10, ZNF813, BAZ2B, CAPZA3, KLRF2, ERLN, TFCP2, BLTP1, PODNL1, NTN4, GPR21, COBLL1, NEDD4, ZNF594, EGF, GBE1, MAPK10, ZNF280D, LRRC51,
LPAR6, PRICKLE2, PI15, PSMB9, FAM217A, ALDH16A1, PIGA, CFAP251, EQTN, ZNF782, MANSC4, ZC3H14, ZBTB41, SAMD9L, FAM153A, DAAM1, RIT1, PDCD10, TPCN2, CASQ2, EML5, MRO, IDI1, BRD3, KLRC1,
CAVIN1, SPATA9, IFT56, PADI2, RRAS2, SERPINB8, GPR83, MUCL1, GRXCR2, MSANTD4, TSGA10, ASNSD1, CD53, CEACAM7, PHTF1, ZNF790, RGS13, ZNF195, ANP32B, ADGRG1, PGR, USP30, PROKR1, MRPL30, TMEM232,
TEKTL1, MTRF1, CEP126, MACIR, TVP23A, FPR3, PMCH, TAFA4, P2RY6, CD28, SMAD2, CBLN4, RIIAD1, LRRC2, PRSS3, ERCC5, MAP7D2, AKAP10, RFX6, CD300A, ZNF28, GK2, ELAC1, TMPRSS11D, HNRNPDL,
MPPED2, DHRS12, CLPX, ABLIM1, MAP3K13, GDI1, CD63, SNTG1, SLCO3A1, COQ8B, IL13RA2, TIMP2, RABL3, ITM2A, APLN, SSX7, CDYL, APOH, ZCCHC14, ARHGEF38, PSIP1, KLK5, CYTH1, SPATA16, VANGL1,
DRICH1, LECT2, GPATCH11, GPR34, LUM, TERB2, VSTM5, CREBZF, IL20RA, SMR3A, KCNA4, REC114, RTN4, DNASE1L3, SH3BGR, PTRH2, ABCB11, EPHB2, MRGPRF, B3GALT1, IFIT1, ACY1, RBFOX2, PDCL2, LUZP4,
FAM209B, HS3ST3A1, ZBBX, CDH10, CANT1, RGSL1, ACSM4, CFAP300, PDE7A, KCTD16, PRMT8, PIP, STAU2, CHCT1, ZSCAN30, UCP2, DDR2, MTA3, KRT23, CD244, ZNF432, TIMD4, ENTPD2, RNF122, FOLR1,
POF1B, RESP18, MTHFD2L, NT5DC3, MYL6, KLHL31, CCIN, SERPINB13, ZPBP2, SLC35B3, SS18L1, KPNA6, ARPC1A, ZNF486, C8orf48, RGL4, CERS5, KIR2DL3, HIGD1A, PIGN, C3, KCNK10, OSGIN2, RNASE2, DDX4,
PAPOLA, CLTRN, GFOD2, IL1RAP, SLC6A5, KMT2E, ABCA3, BAMBI, RIT2, ARL15, LTAP1, PCBP4, CYBC1, SLC28A2, PAK1, LIN9, PLAAT2, PCDHA12, ADAP1, METTL9, TMEM267, ZNF814, BRINP3, DSG4, TSHZ2,
PLCL2, RBM45, GSTM2, ZNF551, CPA2, TANC2, DMP1, ARAP1, CYP4X1, TMCO2, ELOVL6, NAP1L5, LPCAT2, CCDC63, CSK, RAB22A, SP100, RDH8, NRSN1, TAX1BP1, PCMTD1, CLPP, TLR7, TP63, BPIFA1,
FAM227B, TEX35, LCN9, SREBF2, NRBF2, ZNF808, RETREG1, STIMATE, KLK2, ACOX1, SMYD4, STC1, PPM1K, HSF2, GDPD2, CSRP1, ANO5, TNFSF13, PNLIP, ATP7A, RPEL1, CDH26, APOBEC3D, GDF2, CYFIP1,
TNFSF12, DCST2, AUH, NLRP14, PLA2G7, STX17, MCPH1, CLRN3, JADE2, MYL12A, ATG10, MYOZ2, SMURF2, OLA1, ZNF583, UGT2B15, SYT9, SLC4A8, DHCR7, PMS1, ABHD2, ZBTB14, RBIS, TNFRSF10C, ARRB2,
GIPC3, MRGPRD, ALDH1L2, SEC11A, PRRG2, PLA2G4C, PRKAR1B, ZNF175, SLC25A43, MAGEC2, COXFA4L3, ZNF654, NFE2L2, LARP4, PTER, KATNBL1, FBXO42, ZNF549, FBXO25, TEX101, YIF1A, CIROZ, NKIRAS1, REPS1, ATP13A2,
FARP2, EID3, CAP2, HTR2C, SWT1, TSPAN12, FAM217B, ATCAY, GBP4, SHKBP1, SMCHD1, GLIPR1, COL6A6, ARPP19, ANKRD31, SPAG16, KCTD2, ZNF684, OSBPL1A, IFT57, ITGA8, HHLA2, AGO1, APH1A, ZNF587B,
SLC9A1, CLTCL1, SUCO, TMC3, UBE2U, TRIM33, CAPRIN1, BIRC2, GLOD4, IL17RB, SLC35H1, HHAT, ZNF607, HTR2B, AGK, PIGO, TNMD, CP, PIGP, RASAL3, PCDHGC5, SENP1, SLC9C1, RAB9B, ZNF839,
TAL1, ZNF184, CFAP95, TXNDC8, EEF1AKMT2, KCNE3, KCNC1, IFI44, FBN3, TCHP, ERI2, P2RX4, LAMTOR5, DNASE1L2, NME1, CLCC1, RALBP1, HSPA13, LEO1, FOXJ1, GTF2A1L, CDS1, CPM, SERPINA11, ERLEC1,
LRRC34, UBE2D1, ZNF404, KRT36, IRAK3, CCR5, UGGT2, S100A12, RFC1, UBXN4, C22orf31, DNAJC24, ADAMTS9, CSN3, PEBP4, XAGE3, RSPH9, MT4, CLPB, SERPINB1, MSR1, STEEP1, SPINK14, NANOGNB, TSPO,
LRRC19, ADH6, TMEM116, KIR2DL1, COQ5, TRIQK, MLIP, COLGALT1, TMEM43, CNGA1, SLC36A1, KRTAP13-3, STAP2, STK24, TMT1A, SERPINA6, ERO1B, DDI1, CIMAP3, ACCS, EXT1, ERAP2, EFHC2, FAM151B, YOD1,
ZSCAN25, SPIN3, ERBB3, TYW5, SDK2, ZNF273, CACYBP, RAD51AP1, FOXP2, L3MBTL4, GPR18, SLC25A32, GTPBP10, CLEC12A, ERCC8, LALBA, VWA5B2, UBE2G1, TMC7, SEMA5B, CYSLTR1, ATP5MJ, TAAR6, DYSF, ZDHHC18,
HTR4, TAGLN3, TEX26, C6orf47, CCAR2, SIGLEC7, SLC6A7, EVI2A, TAS2R41, ELAVL1, PEX13, LIPA, GSTZ1, C2orf76, RSPO2, ZNF548, PARL, ALKBH1, BSPRY, SMIM20, APOD, AKNA, RBM5, DYNLL2, GXYLT2,
KIAA1586, B4GALT6, ACSL6, TMEM68, ARHGAP15, FAM186A, ADCK2, STK17B, B4GALT1, PFKFB2, SH2D7, RESF1, CLVS1, STEAP1B, LIN7A, PAFAH2, NEK1, B4GALT3, MPHOSPH8, ENPP3, DNAJC19, EME2, PCGF5, CACUL1, ARHGAP35,
LMF2, NME6, BZW1, LYPLAL1, RFX4, RAP1GAP2, VEPH1, ZSCAN9, ZNF750, MAN1B1, DAG1, HSBP1, DHX32, CEP135, FAM25A, EYS, ENTREP1, SERPINB2, CAB39, TFPI, IFT38, PFKFB3, PHC2, FMO5, DCP1B,
APOC2, ADGRE3, KIF22, ETAA1, LMO7, SPRYD7, FABP12, TBX21, TCEAL7, PARP8, FASTKD5, CCDC68, GRB10, SLIRP, KCNK7, ASCL3, ZNF681, ZNF83, PGAP6, RO60, NLRP2, ZNF320, SCN3A, PTGES3, ATP6V1E2,
IL1RAPL2, HSPA1L, TMEM67, CROCC, PDZD4, ROCK1, ARNT, PRDM4, ZNF416, TRAPPC6B, FKBP7, PDGFB, RAB11A, MYL12B, CALB1, RELCH, HLA-DMB, SOX13, MRGPRX4, SLF1, PEX1, KRT1, AWAT2, ANO6, SNTB2,
MIER3, PPP3CC, EPGN, ZNF713, BTN3A2, NKAPD1, SCAF8, CDC42BPB, CTSV, EXT2, THUMPD2, CRACR2A, GSDMB, ANKRD22, SUN3, STK38L, CHI3L2, ZNF223, RASGEF1B, CRYGD, FAM171B, TMEM184C, DEFB110, GKN2, HLTF,
SAT2, RTN1, EPC2, TEPSIN, CYP4A11, CDCA7, SELL, CPA5, PHAF1, HACL1, SGPP2, ZNF679, RRP36, ACE, NT5DC2, TIMM17A, MYH4, ZCCHC18, PIGT, ARNT2, DHTKD1, FAR2, ABHD6, ZNF550, MAK,
KCNV1, VAX1, ZNF236, RELT, OLFM1, ZPLD1, SMPDL3A, YIPF2, UNC13C, H2BC17, TCEAL4, ERBB2, TTC21B, NEB, DYNLT1, DERL2, GDF3, HPS1, SLC35D2, STAT1, ADGRB3, ZNF44, TMEM53, SPMIP4, MRPS33,
ATG3, KCTD4, CFAP36, LIN28B, FGF21, FOLH1, TMPRSS7, RAB3D, RBKS, KRTAP5-3, NCEH1, FAM9A, ZNF564, DCXR, P2RY2, POLR2M, KCNT2, AGGF1, PPP4R3A, ZNF772, MRPL13, IL6, SPATA12, TIGD4, SLC41A1,
SPANXN4, BHLHE22, RBM18, NACA2, NR1H3, NPFFR2, C8orf76, ZNF311, RNF180, CSDE1, SLC22A16, DMRTC2, MARVELD2, DKK3, EGFR, ANXA4, SMYD3, PCDHGA1, DRD3, SOX18, PPM1N, SLC22A23, TEX19, SEC14L2, CFHR5,
GJA9, ATP6V0D2, MOSPD3, MRPL54, EIF4E2, VAMP7, PANK3, MRPL1, NAT9, DNAJC14, NGRN, EMP3, SEC14L3, ZRANB2, CHST5, PTCHD4, PDSS1, G3BP1, PGAP3, NR2F6, FMNL3, PDLIM2, PLEKHM2, CAAP1, CFAP97D1,
TAS2R8, JUNB, SULT2A1, ABL2, S100A9, CRIPT, PGC, HNRNPA1L2, ARHGAP31, KDELR1, AGR3, DEPDC1B, MRPL52, YAP1, NHLRC3, KRTAP17-1, PLCXD2, PRKCQ, COL4A5, SMARCA1, TPP2, TDRD5, ING4, THAP6, C1orf94,
SHC1, YME1L1, BET1, SAV1, TEKT3, HDAC10, DRC3, A3GALT2, STC2, AANAT, PAX6, HLA-C, ANTKMT, S100A6, DCK, SERPINA7, CALR3, MPPE1, ATPSCKMT, PTTG1, SEC31B, PNRC2, ZFP14, ENPP1, TCEAL9,
AKAP9, SSMEM1, DHX29, KIF1B, BEND4, KRTAP5-1, GSTCD, HIGD1C, CFAP57, RNF24, NRG4, LEPROT, GNLY, ZFYVE16, CDKL4, TARS3, IPCEF1, ZNF430, B4GALT7, FIS1, CMTM7, ABCA10, PRR16, LMTK2, KLHL24,
KANK1, TMEM170A, C1orf52, ZNF75D, AUTS2, FCRL3, SLC2A3, FIBP, CNIH2, NOXRED1, ZUP1, NPEPPS, UBA6, TMEM9, ATP5PF, ZNF473, MRPL19, DPRX, AQP1, ADNP2, SH3BGRL, BBOX1, CS, PRSS37, FMR1,
DEFB129, PHOX2A
